Organism: Homo sapiens
Source: Probes & Drugs

Targets (12):
- CYP1A2 (cytochrome P450 family 1 subfamily A member 2): biochemical pActivity 5.5
- CYP2C19 (cytochrome P450 family 2 subfamily C member 19): biochemical pActivity 4.6
- CYP2C9 (cytochrome P450 family 2 subfamily C member 9): biochemical pActivity 5.55
- CYP2D6 (cytochrome P450 family 2 subfamily D member 6 (gene/pseudogene)): biochemical pActivity 7.45
- KMT2A (lysine methyltransferase 2A): biochemical pActivity 4.4
- MEN1 (menin 1): biochemical pActivity 4.4
- NFKB1 (nuclear factor kappa B subunit 1): biochemical pActivity 5.76
- NFKB2 (nuclear factor kappa B subunit 2): biochemical pActivity 5.76
- NPC1 (NPC intracellular cholesterol transporter 1): biochemical pActivity 6.2
- RAB9A (RAB9A, member RAS oncogene family): biochemical pActivity 6.0
- RELA (RELA proto-oncogene, NF-kB subunit): biochemical pActivity 5.76
- SMN1 (survival of motor neuron 1, telomeric): biochemical pActivity 4.9

Compound: BIOCHANIN A, 7-METHYL ETHER
